Organism: Homo sapiens
Source: Harmonizome

CTC1, STN1, TEN1 (stn1-ten1 complex; A nuclear telomere cap complex that is formed by the association of the Stn1 and Ten1 proteins with telomeric DNA; in some species a third protein is present. (Gene Ontology, GO_0070188))
CFTR, DNAJC3, SEC61B (endoplasmic reticulum sec complex; An endoplasmic reticulum membrane-associated complex involved in the translocation of proteins that are targeted to the ER. In yeast, this complex consists of two subcomplexes, namely, the Sec61 complex and the Sec62/Sec63 complex. (Gene Ontology, GO_0031205))
AGL (isoamylase complex; A protein complex whose composition varies amongst species; in rice it probably exists in a homo-tetramer to homo-hexamer form and in Gram-negative bacteria as a dimer. Functions in the hydrolysis of alpha-(1,6)-D-glucosidic branch linkages. (Gene Ontology, GO_0043033))
NOP56, NOP58, NUFIP1, PIH1D1, TAF9, ZNHIT6 (pre-snornp complex; A ribonucleoprotein complex that contains a precursor small nucleolar RNA (pre-snoRNA) and associated proteins, and forms during small nucleolar ribonucleoprotein complex (snoRNP) assembly. Pre-snoRNP complexes may contain proteins not found in the corresponding mature snoRNP complexes. (Gene Ontology, GO_0070761))
ENY2 (transcription export complex 2; A protein complex that couples SAGA-dependent gene expression to mRNA export at the inner side of the nuclear pore complex (NPC). The TREX-2 complex is tethered to the inner side of the NPC via the nucleoporins Nup1 and Nup60; in S. cerevisiae it contains Sac3p, Thp1p, Sus1p and Cdc31p. (Gene Ontology, GO_0070390))
KAT2B, TADA2A, TAF10, TAF9, TRRAP (pcaf complex; A large multiprotein complex that possesses histone acetyltransferase activity and is involved in regulation of transcription. The composition is similar to that of the SAGA complex, but includes fewer Spt and Ada proteins, and more TAFs. (Gene Ontology, GO_0000125))
METTL14, METTL3, WTAP (mrna editing complex; A protein complex that posttranscriptionally catalyzes insertion, deletion or substitution of nucleotides at multiple sites within nascent mRNA transcripts to produce mature mRNAs in eukaryotes. (Gene Ontology, GO_0045293))
DEUP1, CCDC78, CEP152, PLK4, SASS6 (deuterosome; A spherical, electron dense, cytoplasmic structure that is involved in de novo assembly of centrioles. (Gene Ontology, GO_0098536))
ANKFY1, ANXA2, CLIP1 (macropinosome; A membrane-bounded, uncoated intracellular vesicle formed by the process of macropinocytosis. (Gene Ontology, GO_0044354))
NEFL, TSC1, TSC2 (tsc1-tsc2 complex; A protein complex consisting of at least tumerin and hamartin; its formation may regulate hamartin homomultimer formation. The complex acts as a GTPase activating protein (GAP) for the small GTPase (Rheb), and inhibits the TOR signaling pathway. (Gene Ontology, GO_0033596))
SLC11A2 (paraferritin complex; A cytoplasmic protein complex that contains integrin, mobilferrin and a flavin monooxygenase, is capable of reducing Fe(III) to Fe(II) utilizing NADPH, and is involved in iron transport. Fe(II) is required in the cell as the substrate for ferrochelatase in the synthesis of heme. (Gene Ontology, GO_0070826))
B4GALT1, DEFB126 (glycocalyx; A viscous, carbohydrate rich layer at the outermost periphery of a cell. (Gene Ontology, GO_0030112))
ADAR, RBMX, UPF1 (supraspliceosomal complex; Multicomponent complex of RNA and proteins that is composed of four active spliceosomes, termed native spliceosomes, connected to each other by the pre-mRNA. The supraspliceosome is the nuclear machine where the pre-mRNA processing takes place, like the 5'-end capping, 3'-end cleavage, splicing and editing. (Gene Ontology, GO_0044530))
VPS51, VPS53, VPS54 (garp complex; A quatrefoil tethering complex required for retrograde traffic from the early endosome back to the late Golgi and biogenesis of cytoplasmic vesicles. (Gene Ontology, GO_0000938))
FANCM, STRA13 (fancm-mhf complex; A protein complex contains the proteins FANCM and MHF, or their orthologs, plays an essential role in DNA remodeling, protects replication forks, and is conserved in eukaryotes. (Gene Ontology, GO_0071821))
ELMOD3, GRXCR1, IFT88, KNCN, STRC (kinocilium; A nonmotile primary cilium that is found at the apical surface of auditory receptor cells. The kinocilium is surrounded by actin-based stereocilia. (Gene Ontology, GO_0060091))
CLCF1, CNTF, CRLF1 (crlf-clcf1 complex; A heterodimeric protein complex that is composed of cardiotrophin-like cytokine factor 1 (product of the CLCF1 gene) and cytokine receptor-like factor 1 (product of the CRLF gene) and is secreted into the extracellular space. The CRLF-CLCF1 complex is a ligand for the ciliary neurotrophic factor (CNTF) receptor complex. (Gene Ontology, GO_0097058))
CLCF1, CNTFR (cntfr-clcf1 complex; A protein complex that is composed of two soluble ciliary neurotrophic factor receptor alpha subunits (product of the CNTFR gene) and two molecules of cardiotrophin-like cytokine factor 1 (product of the CLCF1 gene). The complex is secreted into the extracellular space. (Gene Ontology, GO_0097059))
ANKFY1, ANXA2, CLIP1 (pinosome; A membrane-bounded, uncoated intracellular vesicle formed by the process of pinocytosis. (Gene Ontology, GO_0044352))
BAZ1A, CHRAC1 (chrac; An ISWI complex that contains an ATPase subunit of the ISWI family (SNF2H in mammals, Isw2 in S. cerevisiae), an ACF1 homolog, and additional small histone fold subunits (generally two of these, but Xenopus has only one and some additional non-conserved subunits). CHRAC plays roles in the regulation of RNA polymerase II transcription and in DNA replication and repair. (Gene Ontology, GO_0008623))
ELOC, ELOB (elongin complex; A transcription elongation factor complex that suppresses RNA polymerase II pausing, and may act by promoting proper alignment of the 3'-end of nascent transcripts with the polymerase catalytic site. Consists of a transcriptionally active Elongin A subunit (abut 100 kDa)and two smaller Elongin B (about 18 kDa) and Elongin C (about 15 kDa)subunits. (Gene Ontology, GO_0070449))
OTULIN, PRKN, RBCK1, RNF31, SHARPIN (lubac complex; A ubiquitin ligase complex that catalyzes linear head-to-tail polyubiquitin conjugation on its targets. In human the complex consists of RBCK1, RNF31 and SHARPIN, and has an MW of approximately 600 kDa, suggesting a heteromultimeric assembly of its subunits. LUBAC stands for Linear Ubiquitin Chain Assembly Complex. (Gene Ontology, GO_0071797))
PCNA (dna polymerase processivity factor complex; A protein complex which is capable of increasing the processivity of nucleotide polymerization by DNA polymerase as a part of DNA replication. (Gene Ontology, GO_0044796))
RRAGA, RRAGB, RRAGC, RRAGD (ego complex; A vacuolar membrane-associated protein complex that is required for activation of microautophagy during exit from rapamycin-induced growth arrest. In budding yeast, S. cerevisiae, this complex includes Gtr1p, Gtr2p, Meh1p, and Slm4p. (Gene Ontology, GO_0034448))
CDC45, TOP1, TOP1MT (replication fork protection complex; A protein complex conserved in eukaryotes and associated with the replication fork; the complex stabilizes stalled replication forks and is thought to be involved in coordinating leading- and lagging-strand synthesis and in replication checkpoint signaling. (Gene Ontology, GO_0031298))
CBL, FLOT1, FLOT2, LRP4 (flotillin complex; A protein complex that contains flotillin-1 and flotillin-2, and may contain associated proteins. Flotillins associate into membrane microdomains resembling caveolae. (Gene Ontology, GO_0016600))
MEP1A (meprin a complex; A protein complex that is located in the cell membrane, and is involved in the metabolism of peptides, including neuropeptides. The complex has metalloendopeptidase activity that catalyzes the hydrolysis of protein and peptide substrates, preferentially on carboxyl side of hydrophobic residues. (Gene Ontology, GO_0017090))
PCNA, RFC1, RFC2, RFC3, RFC4, RFC5 (dna replication factor c complex; A complex of five polypeptides in eukaryotes, and two in prokaryotes, that loads the DNA polymerase processivity factor proliferating cell nuclear antigen (PCNA) onto DNA, thereby permitting processive DNA synthesis catalyzed by DNA polymerase. (Gene Ontology, GO_0005663))
RNF20, RNF40, UBE2A, UBE2B, UBE2U (hulc complex; A ubiquitin-conjugating enzyme complex that contains two RING finger proteins, which have ubiquitin ligase activity, in addition to a protein with ubiquitin-conjugating enzyme activity; catalyzes the ubiquitination of histone H2B at lysine 119 (or the equivalent residue). In Schizosaccharomyces the subunits are Rhp1, Brl2/Rfp1 and Brl1/Rfp2. (Gene Ontology, GO_0033503))
CIAO1, ERCC2, CIAO2B, MMS19, SLC25A5 (mmxd complex; A protein complex that contains the proteins MMS19, MIP18 and XPD, localizes to mitotic spindle during mitosis, and is required for proper chromosome segregation. (Gene Ontology, GO_0071817))

Collection: GO Cellular Component Annotations 2015
